JNK cascade
Mus musculus, Gene Ontology annotations

A MAPK cascade containing at least the JNK (MAPK8) MAP kinase. It starts with the activation of JUN3K (a MAPK3K), which activates JNKK a MAP2K), which in turn activates JNK. The cascade can also contain an additional tier: the upstream MAP4K. The kinases in each tier phosphorylate and activate the kinases in the downstream tier. The JNK cascade is activated by stress signals, as well as by G protein-coupled receptors, growth factors, and cytokines, and results in cellular responses such as cell proliferation, cell differentiation, apoptosis and inflammation.

Identifier: GO:0007254
Synonyms: c-Jun N-terminal kinase cascade; MAPK8 cascade
Parent terms: is a MAPK cascade
Child terms with annotated genes: JUN phosphorylation (4)
Aspect: biological process
Evidence codes: IBA biological aspect of ancestor; IDA direct assay; IEA electronic annotation; IGI genetic interaction; IMP mutant phenotype; ISO sequence orthology; ISS sequence or structural similarity

Genes annotated directly (39):
- Atf2 (activating transcription factor 2): involved in, IMP (part of cellular response to virus) PMID:18802055; IMP PMID:21533046
- Cdc42ep5 (CDC42 effector protein 5): acts upstream of or within, IDA PMID:10490598
- Dusp19 (dual specificity phosphatase 19): acts upstream of or within, IDA PMID:11959862
- Ercc6 (excision repair cross-complementing rodent repair deficiency, complementation group 6): acts upstream of or within, IMP PMID:16319174
- Fgf12 (fibroblast growth factor 12): acts upstream of or within, ISO
- Fgf14 (fibroblast growth factor 14): acts upstream of or within, ISO
- Hacd3 (3-hydroxyacyl-CoA dehydratase 3): acts upstream of or within, IDA PMID:10747961
- Jun (Jun proto-oncogene, AP-1 transcription factor subunit): involved in, IDA PMID:12646564
- Lrrk2 (leucine-rich repeat kinase 2): involved in, IEA; ISO
- Map2k4 (mitogen-activated protein kinase kinase 4): acts upstream of or within, ISO PMID:17681137 | involved in, ISO
- Map2k7 (mitogen-activated protein kinase kinase 7): involved in, IDA PMID:11959862; ISO
- Map3k1 (mitogen-activated protein kinase kinase kinase 1): acts upstream of or within, IDA PMID:14967141 | involved in, IDA PMID:10523642
- Map3k11 (mitogen-activated protein kinase kinase kinase 11): involved in, IBA; ISO
- Map3k12 (mitogen-activated protein kinase kinase kinase 12): involved in, IMP (occurs in neuron) PMID:27511108; IMP (has input Map2k4; occurs in neuron) PMID:27511108; IMP (has input Mapk9; occurs in neuron; has input Mapk8; occurs in neuron) PMID:27511108; IEA; 1 more
- Map3k13 (mitogen-activated protein kinase kinase kinase 13): involved in, IMP (occurs in neuron) PMID:27511108; IMP (has input UniProtKB:P45985; occurs in neuron) PMID:27511108; IMP (has input Map2k4; occurs in neuron) PMID:27511108; IMP (has input Mapk9; occurs in neuron; has input Mapk8; occurs in neuron) PMID:27511108; 3 more
- Map3k15 (mitogen-activated protein kinase kinase kinase 15): involved in, IBA
- Map3k20 (mitogen-activated protein kinase kinase kinase 20): involved in, IMP PMID:27598200; IEA; ISO
- Map3k5 (mitogen-activated protein kinase kinase kinase 5): involved in, ISS; IBA; ISO; IEA
- Map3k6 (mitogen-activated protein kinase kinase kinase 6): involved in, IBA
- Map3k7 (mitogen-activated protein kinase kinase kinase 7): involved in, IDA PMID:29291351; IBA; IEA; ISO
- Map4k1 (mitogen-activated protein kinase kinase kinase kinase 1): involved in, IEA; ISO
- Mapk10 (mitogen-activated protein kinase 10): involved in, IDA PMID:9349820; IBA; ISO
- Mapk8 (mitogen-activated protein kinase 8): acts upstream of or within, ISO PMID:17681137 | involved in, IDA PMID:10811224; IDA PMID:12646564; IBA; ISO; 1 more
- Mapk8ip1 (mitogen-activated protein kinase 8 interacting protein 1): involved in, IBA
- Mapk8ip2 (mitogen-activated protein kinase 8 interacting protein 2): acts upstream of or within, IDA PMID:10827199 | involved in, IBA
- Mapk8ip3 (mitogen-activated protein kinase 8 interacting protein 3): acts upstream of or within, IDA PMID:10629060 | involved in, IDA PMID:10523642; IEA
- Mapk9 (mitogen-activated protein kinase 9): involved in, IBA; ISO; IEA; ISS PMID:10811224
- Nfkb1 (nuclear factor of kappa light polypeptide gene enhancer in B cells 1, p105): involved in, IMP (part of cellular response to virus) PMID:18802055
- Nphs1 (nephrosis 1, nephrin): acts upstream of or within, IDA PMID:11562357
- Ptger4 (prostaglandin E receptor 4 (subtype EP4)): involved in, ISS; ISO
- Ror2 (receptor tyrosine kinase-like orphan receptor 2): acts upstream of or within, IDA PMID:12839624
- Smad3 (SMAD family member 3): involved in, IMP (part of cellular response to virus) PMID:18802055
- Spag9 (sperm associated antigen 9): involved in, IEA | acts upstream of or within, IDA PMID:12391307
- Stradb (STE20-related kinase adaptor beta): acts upstream of or within, IDA PMID:12574163
- Tlr3 (toll-like receptor 3): involved in, IMP (part of cellular response to virus) PMID:18802055
- Tlr7 (toll-like receptor 7): involved in, IMP (part of cellular response to virus) PMID:18802055
- Tnf (tumor necrosis factor): acts upstream of or within, IGI with Rb1cc1 (occurs in fibroblast) PMID:17015619
- Tpbpa (trophoblast specific protein alpha): acts upstream of or within, IDA PMID:19289495
- Wnt5a (WNT family member 5A): acts upstream of or within, IDA PMID:12839624

Genes annotated directly: involved in, ISO (5):
Daxx, Irak1, Map1lc3a, Ptk2, Traf6

Genes annotated directly: involved in, ISO; IEA (4):
Myd88, Irak4, Casr, Becn1

Shown not to apply (1):
- Nrbp1 (nuclear receptor binding protein 1): acts upstream of or within, ISO PMID:11956649
